Organism: Homo sapiens
Source: miEAA, miRBase Seed family mature

microRNAs (1):
hsa-miR-6771-5p

microRNA set: UCGGGAG
